CCNK
Homo sapiens, miEAA, NPInter mature

microRNAs (44):
hsa-miR-4644, hsa-miR-300, hsa-miR-3681-3p, hsa-miR-374c-5p, hsa-miR-3118, hsa-miR-216a-3p, hsa-miR-143-3p, hsa-miR-629-3p, hsa-miR-30d-3p, hsa-miR-185-3p, hsa-miR-144-3p, hsa-miR-6884-5p, hsa-miR-27b-3p, hsa-miR-145-3p, hsa-miR-379-3p, hsa-miR-340-5p, hsa-miR-590-3p, hsa-miR-30b-3p, hsa-miR-1265, hsa-miR-381-3p, hsa-miR-4308, hsa-miR-26a-2-3p, hsa-miR-6088, hsa-miR-613, hsa-miR-4262,
hsa-miR-520d-3p, hsa-miR-4770, hsa-miR-377-3p, hsa-miR-140-3p, hsa-miR-3148, hsa-miR-524-3p, hsa-miR-655-3p, hsa-miR-4306, hsa-miR-5195-3p, hsa-miR-26b-3p, hsa-miR-494-3p, hsa-miR-548k, hsa-miR-1297, hsa-miR-369-3p, hsa-miR-181b-3p, hsa-miR-30e-3p, hsa-miR-4254, hsa-miR-323a-3p, hsa-miR-299-3p
